Organism: Homo sapiens
Source: Harmonizome dataset HPO Gene-Disease Associations
Set type: phenotype
Association: gene-phenotype associations by mapping disease genes to disease phenotypes
Measurement: association by data aggregation

Genes (96):
AKT3 ALX3 ANKRD11 ARL6 B9D1 B9D2 BBIP1 BBS1 BBS10 BBS12 BBS2 BBS4 BBS5 BBS7 BBS9 BHLHA9 BMP4 BMPR1B C2CD3 CC2D2A CCND2 CD96 CEP290 CFAP418 CHL1
CILK1 CNTN4 COG6 COL2A1 CRBN DDX59 DHCR7 DYNC2H1 DYNC2I1 DYNC2I2 EBP EVC EVC2 FGFR2 FLNA FNBP4 GDF5 GDF6 GLI2 GLI3 GPC3 GPC4 HOXA13 HOXD13 HYLS1
IFT140 IFT172 IFT27 IFT80 INPP5E KIF7 LBR LMBR1 LZTFL1 MBTPS2 MEGF8 MKKS MKS1 NEK1 NPHP1 OFD1 PDE6D PIK3R2 PORCN RAB23 RBM10 RPGRIP1 RPGRIP1L SC5D SDCCAG8
SETBP1 SHH SMOC1 TBX3 TCTN2 TCTN3 TGFBR1 TGFBR2 TMCO1 TMEM216 TMEM231 TMEM237 TMEM67 TRIM32 TTC21B TTC8 UQCC2 WDPCP WDR19 WDR35 WNT7A

Gene list: postaxial polydactyly
Link: http://compbio.charite.de/hpoweb/showterm?id=HP:0100259
